# Spleen-regulatory t cell

Organism: Homo sapiens
Source: Harmonizome dataset Tabula Sapiens Gene-Cell Associations
Set type: cell type
Association: gene-cell type associations by differential expression of gene across cell types
Measurement: gene expression by RNA-seq

regulatory t cell from spleen associated with CL_0000815 (Tabula Sapiens)

Genes (100):
FOXP3 RTKN2 TIGIT GBP5 PMCH TSHR CTLA4 TNFRSF4 IKZF2 IL2RA SPOCK2 OPRM1 PBXIP1 IL32 ZNF101 PYHIN1 SKAP1 GPRIN3 CD28 GLCCI1 SLFN5 ZC3H12D GCNT4 IL2RG PCED1B
F5 GPR19 TNFRSF18 CARD16 RAB37 S1PR4 TBC1D4 TRAF3IP3 CDKN1B HS3ST3B1 PLCL1 SNX20 TNFRSF25 CD3D RASGRP1 TTN PRPS2 BCL2 LEF1 ENO3 DUSP4 GBP4 CPA5 HACD1 BCL11B
POPDC2 TPM1 JAK3 ASB2 PKIA RGS1 ABCA3 PRKCQ EPB41 PHTF2 SYNPO2L NDC80 AGMAT HBA2 ZG16B TNFRSF1B PIM2 ETS1 DGKA HBA1 LAMP3 CUBN KHK GBP2 DUSP16
SC5D CSTB LMNB1 PMAIP1 RAB11FIP3 SELPLG SUSD3 MYH7B PYGM PFKP CLEC2D SYNE2 CD247 TBC1D10C ERP27 GHRL OBSCN TMEM38A ROM1 EMC10 CRYZ LIMD2 ADGRB2 APOC1 SLC25A4
